Organism: Mus musculus
Source: DIANA-TarBase v9

Targets supported by HITS-CLIP (13):
Anp32e, Carmil1, Cdc42se1, Chml, Ezr, Myc, Npat, Nsd2, Rad54l2, Scd2, Stk39, Trio, Yeats2

microRNA: mmu-miR-377-5p
